Organism: Homo sapiens
Source: Alliance of Genome Resources disease annotations
Evidence codes: IAGP association of genotype and phenotype

Associated genes (1):
- DTNA (dystrobrevin alpha): implicated, IAGP

Disease: myopathy with myalgia, increased serum creatine kinase, and with or without episodic rhabdomyolysis 2
A muscular disease characterized by myalgia, muscle cramps, exercise intolerance, and increased serum creatine kinase with onset between the first and fourth decades of life that has material basis in heterozygous mutation in the DTNA gene on chromosome 18q12.
Identifier: DOID:0061184
Synonyms: MMCKR2
Parent terms: is a autosomal dominant disease; is a Myopathy with myalgia, increased serum creatine kinase, and with or without episodic rhabdomyolysis
